Organism: Homo sapiens
Source: TFLink, small-scale evidence

Targets (6):
- SMAD3 (SMAD family member 3): inferred by curator [TRRUST]; PMID 22470139, 29087512
- BAX (BCL2 associated X, apoptosis regulator): inferred by curator [TRRUST]; PMID 22470139, 29087512
- BAK1 (BCL2 antagonist/killer 1): inferred by curator [TRRUST]; PMID 22470139, 29087512
- LTBR (lymphotoxin beta receptor): inferred by curator [TRRUST]; PMID 22470139, 29087512
- IGFBP1 (insulin like growth factor binding protein 1): inferred by curator [TRRUST]; PMID 29087512, 20164440
- ASNS (asparagine synthetase (glutamine-hydrolyzing)): inferred by curator [TRRUST]; PMID 22470139, 29087512

Transcription factor: WWTR1 (WW domain containing transcription regulator 1)
